Relations of Homo sapiens LRP6 in MSigDB transcription factor motif sets, through Pathway Commons

LRP6 has its expression controlled by FOXO4; IRF7; LEF1; MAZ; MEIS1; PITX2; SRY; TCF3.